GO term: regulation of leukocyte tethering or rolling
Species: Bos taurus
Database: Gene Ontology annotations
Description: Any process that modulates the frequency, rate or extent of leukocyte tethering or rolling.
Identifier: GO:1903236
Parent terms: is a regulation of cellular extravasation; is a regulation of leukocyte adhesion to vascular endothelial cell
Regulates: regulates leukocyte tethering or rolling
Child terms with annotated genes: positive regulation of leukocyte tethering or rolling (7)
Aspect: biological process
Evidence codes: IEA electronic annotation; ISS sequence or structural similarity

Genes annotated directly (1):
- FUT9 (fucosyltransferase 9): involved in, IEA; ISS

Further genes annotated to more specific terms (7):
CHST2, ST3GAL4, SELP, GCNT1, SELE, FUT7, FUT4
